Compound: RECOMBINANT NEUROTROPHIC FACTOR
Species: Homo sapiens
Database: DGIdb

Targets (5):
- CXCL2 (C-X-C motif chemokine ligand 2): NCI
- DDIT3 (DNA damage inducible transcript 3): NCI
- HMOX1 (heme oxygenase 1): NCI
- NOS1 (nitric oxide synthase 1): NCI
- SREBF1 (sterol regulatory element binding transcription factor 1): NCI
